Organism: Homo sapiens
Source: Enrichr library Achilles fitness
Set type: genes whose shRNA knockdown changes the fitness of a cancer cell line more than in other lines
Resource: http://www.broadinstitute.org/achilles

Fitness increased (104):
ABCB7, ACTL6A, AKNA, ALX4, AMDHD1, ANKRD17, AP3B1, ARNT, ATP6V0D2, BBX, C5, CAB39, CASP14, CD79A, CD8B, CD99, CDC37, CDK4, CHRNB2, CHST10, CLNS1A, CYBA, DGKQ, DLX1, DRD4,
DSG4, EDN1, EFNA2, EGR1, EGR2, EHBP1, F2, FBXO17, FLCN, GATM, GLP2R, GRIA4, HARS2, HCFC2, HES6, HNF4G, IFNA21, IP6K3, ISL1, ITGB1, MAPK1, MPO, MTA3, MYL12A, MYL12B,
NSMCE1, NUDT10, NUDT11, OGDH, OR2J2, OR2T4, PAX9, PDCL, PDE4DIP, POFUT4, POLRMT, PSKH1, PTPN11, PTRH2, RAB35, RABEP1, RGL4, RHO, RNF17, ROCK1, RPS6KA4, RYR2, SACS, SCO2, SGPL1,
SLC10A3, SLC17A7, SLC37A1, SLX1A-SULT1A3, SLX1B-SULT1A4, SMU1, SOS1, SOS2, SPTAN1, SRY, ST6GALNAC6, STX6, SULT1A3, SULT1A4, SUZ12, SYT1, SYT4, TAF8, TCN2, TFB2M, TM9SF3, TRPV3, WDR11, WFDC10B, ZCCHC9,
ZHX2, ZNF707, ZNF775, ZP2

Fitness decreased (157):
NUP58 ARPC4 DAG1 UBE3B QARS ATP5F1C PAK2 ZNF420 METAP2 UBR5 PSMA7 SNAPC4 RPAP1 CCR7 USP40 EXOSC9 ZNF454 PI4KAP2 FOXK2 MAD2L1 NUP93 SLC25A23 RPS29 BUB1B RAPGEF1
SLC6A9 SFPQ CKAP5 FAM120A TPST2 CCT5 ARPC4-TTLL3 TXN C1QBP CYP2C9 FIP1L1 MKRN1 IL31RA TUFT1 SCAP PSMB6 NAPG GPR19 NAA15 RPL37 AHCYL1 CNGB3 POLR1F ACTR2 HSPD1
FGD1 FGFR1 NEDD8 RAB43 PSMC2 CELSR1 EIF3F GGPS1 UBQLN1 PDE6B PPRC1 NPTN ATF4 ITGA2B PI4KA CTNNBL1 TAF10 BTG2 SCD IGFBP5 SLC25A12 PRPF38A GTSE1 PSMD12 PSMB5
SAMD4B SLC3A2 TTLL4 RRM2 DDB1 LSM2 PNPT1 GTPBP3 LUC7L2 NUP205 ERF PABPN1 LRP11 CCT6A MED1 MUSK MAX TOP1 RPS6 IL1RN SSRP1 RNPS1 ADAMTS18 ADGRD2 PRDX1
MED19 PI4KAP1 RPS15 RPS15A DHX30 SYT9 NDUFAB1 CCND1 UQCRC2 PSMB3 IL1R1 U2AF2 EXOSC8 E2F3 PSMD13 AFG3L2 ATP5PD SUPV3L1 UTP4 CCNC CSE1L SNRPE TRPM6 UBE2I PMF1
EIF4E SNRPD1 POLR3B LONP1 CHST14 EIF2B3 BIRC8 TUBGCP3 LSM3 PSMD3 NUP54 LSM6 NUTF2 HSPA14 DDX18 KARS1 ZNF585A RAN DDX21 ITGA4 DNAJA3 LILRA2 PAFAH1B1 NRAS OXSM
IARS2 TACC3 PTGER3 FAU ZNF490 PSMA4 SP3

Gene set: NCIH1299-lung
